Organism: Mus musculus
Source: CellMarker 2.0
Tissue: Blood
Condition: normal

Marker genes (2):
- F13a1 (coagulation factor XIII, A1 subunit): experiment (PMID 32877675)
- Pf4 (platelet factor 4): experiment (PMID 32877675)

Cell type: Granulocyte-monocyte progenitor cell(GMP), Blood
Papers: Controlled Cycling and Quiescence Enables Efficient HDR in Engraftment-Enriched Adult Hematopoietic Stem and Progenitor Cells. Cell reports 2020 (PMID 32877675)
